# palmoplantar keratoderma-esophageal carcinoma syndrome

Organism: Homo sapiens
Source: Alliance of Genome Resources disease annotations
Evidence codes: IAGP association of genotype and phenotype; IEA electronic annotation

A syndrome characterized by palmoplantar keratoderma and esophageal cancer that has material basis in heterozygous mutation in the RHBDF2 gene on chromosome 17q25.1.

Associated genes (1):
- RHBDF2 (rhomboid 5 homolog 2): implicated, IAGP | implicated via orthology, IEA based on Rhbdf2 (Mmu)

Identifier: DOID:0111506
Synonyms: Bennion-Patterson syndrome; Howell Evans syndrome; keratosis palmaris et plantaris with esophageal cancer; keratosis palmoplantaris-esophageal carcinoma syndrome; keratosis palmoplantaris with esophageal cancer; palmoplantar hyperkeratosis-esophageal carcinoma syndrome
Parent terms: is a autosomal dominant disease; is a syndrome; is a palmoplantar keratosis; is a esophageal cancer
